Organism: Homo sapiens
Source: miEAA, NPInter precursor

microRNAs (1):
hsa-mir-411

microRNA set: NONHSAG048320
